Organism: Rattus norvegicus
Source: Reactome, Enrichment Map gene sets
Note: members projected from human orthologs

Genes (7):
- Arnt (aryl hydrocarbon receptor nuclear translocator)
- Cited2 (Cbp/p300 interacting transactivator with ED-rich tail 2)
- Crebbp (CREB binding lysine acetyltransferase)
- Ep300 (EP300 lysine acetyltransferase)
- Epas1 (endothelial PAS domain protein 1)
- Hif1a (hypoxia inducible factor 1 subunit alpha)
- Hif3a (hypoxia inducible factor 3 subunit alpha)

Pathway: Regulation of gene expression by Hypoxia-inducible Factor
Identifier: 10185881
